# Cherry red spot of the macula

Organism: Homo sapiens
Source: DisGeNET, all sources
Class: Finding

Score 0.1 to 0.3 (9):
- ASAH1 (N-acylsphingosine amidohydrolase 1)
- GLB1 (galactosidase beta 1)
- GM2A (ganglioside GM2 activator)
- HEXA (hexosaminidase subunit alpha)
- HEXB (hexosaminidase subunit beta)
- NEU1 (neuraminidase 1)
- CTSA (cathepsin A)
- SMPD1 (sphingomyelin phosphodiesterase 1)
- TMEM231 (transmembrane protein 231)

UMLS: C2216370
